ribonucleoprotein complex biogenesis
Homo sapiens, Harmonizome dataset GO Biological Process Annotations 2025

A cellular process that results in the biosynthesis of constituent macromolecules, assembly, and arrangement of constituent parts of a complex containing RNA and proteins. Includes the biosynthesis of the constituent RNA and protein molecules, and those macromolecular modifications that are involved in synthesis or assembly of the ribonucleoprotein complex. (Gene Ontology, GO_0022613)

Link: http://amigo.geneontology.org/amigo/term/GO:0022613
Set type: biological process
Association: gene-biological process associations from curated gene annotations
Measurement: association by literature curation

Genes (121):
- AATF (apoptosis antagonizing transcription factor)
- ABCF1 (ATP binding cassette subfamily F member 1)
- AFG2A (AAA ATPase AFG2A)
- AFG2B (AAA ATPase AFG2B)
- AIRIM (AFG2 interacting ribosome maturation factor)
- AK8 (adenylate kinase 8)
- BMS1 (BMS1 ribosome biogenesis factor)
- BOP1 (BOP1 ribosomal biogenesis factor)
- BYSL (bystin like)
- CINP (cyclin dependent kinase 2 interacting protein)
- CUL4A (cullin 4A)
- CUL4B (cullin 4B)
- DHX37 (DEAH-box helicase 37)
- DIMT1 (DIM1 rRNA methyltransferase and ribosome maturation factor)
- DNTTIP2 (deoxynucleotidyltransferase terminal interacting protein 2)
- EBNA1BP2 (EBNA1 binding protein 2)
- EMG1 (EMG1 N1-specific pseudouridine methyltransferase)
- EXOSC10 (exosome component 10)
- FBL (fibrillarin rRNA 2'-O-methyltransferase)
- FCF1 (FCF1 rRNA-processing protein)
- FSAF1 (40S small subunit processome assembly factor 1)
- GLUL (glutamate-ammonia ligase)
- GRWD1 (glutamate rich WD repeat containing 1)
- GTF3A (general transcription factor IIIA)
- GTPBP4 (GTP binding protein 4)
- HEATR1 (HEAT repeat containing 1)
- HEATR3 (HEAT repeat containing 3)
- IMP4 (IMP U3 small nucleolar ribonucleoprotein 4)
- KRR1 (KRR1 small subunit processome component)
- LIN9 (lin-9 DREAM MuvB core complex component)
- LTO1 (LTO1 maturation factor of ABCE1)
- LTV1 (LTV1 ribosome biogenesis factor)
- MALSU1 (mitochondrial assembly of ribosomal large subunit 1)
- METTL17 (methyltransferase like 17)
- MPHOSPH10 (M-phase phosphoprotein 10)
- MRTO4 (MRT4 homolog, ribosome maturation factor)
- NAF1 (nuclear assembly factor 1 ribonucleoprotein)
- NAT10 (N-acetyltransferase 10)
- NGDN (neuroguidin)
- NIP7 (nucleolar pre-rRNA processing protein NIP7)
- NOC2L (NOC2 like nucleolar associated transcriptional repressor)
- NOL6 (nucleolar protein 6)
- NOL7 (nucleolar protein 7)
- NOM1 (nucleolar protein with MIF4G domain 1)
- NOP14 (NOP14 nucleolar protein)
- NOP16 (NOP16 nucleolar protein)
- NOP2 (NOP2 nucleolar protein)
- NOP56 (NOP56 ribonucleoprotein)
- NOP58 (NOP58 ribonucleoprotein)
- NPM1 (nucleophosmin 1)
- NVL (nuclear VCP like)
- PAK1IP1 (PAK1 interacting protein 1)
- PES1 (pescadillo ribosomal biogenesis factor 1)
- PNO1 (partner of NOB1 homolog)
- PWP2 (PWP2 small subunit processome component)
- RBIS (ribosomal biogenesis factor)
- RCL1 (RNA terminal phosphate cyclase like 1)
- RIOK1 (RIO kinase 1)
- RIOK2 (RIO kinase 2)
- RPF2 (ribosome production factor 2 homolog)
- RPL11 (ribosomal protein L11)
- RPL14 (ribosomal protein L14)
- RPL26 (ribosomal protein L26)
- RPL26L1 (ribosomal protein L26 like 1)
- RPL35A (ribosomal protein L35a)
- RPL38 (ribosomal protein L38)
- RPL5 (ribosomal protein L5)
- RPL7 (ribosomal protein L7)
- RPS11 (ribosomal protein S11)
- RPS12 (ribosomal protein S12)
- RPS13 (ribosomal protein S13)
- RPS14 (ribosomal protein S14)
- RPS15 (ribosomal protein S15)
- RPS15A (ribosomal protein S15a)
- RPS16 (ribosomal protein S16)
- RPS17 (ribosomal protein S17)
- RPS19 (ribosomal protein S19)
- RPS19BP1 (ribosomal protein S19 binding protein 1)
- RPS23 (ribosomal protein S23)
- RPS24 (ribosomal protein S24)
- RPS25 (ribosomal protein S25)
- RPS27 (ribosomal protein S27)
- RPS27A (ribosomal protein S27a)
- RPS28 (ribosomal protein S28)
- RPS3A (ribosomal protein S3A)
- RPS4X (ribosomal protein S4 X-linked)
- RPS5 (ribosomal protein S5)
- RPS6 (ribosomal protein S6)
- RPS7 (ribosomal protein S7)
- RPS8 (ribosomal protein S8)
- RPS9 (ribosomal protein S9)
- RRP36 (ribosomal RNA processing 36)
- RRP7A (ribosomal RNA processing 7 homolog A)
- RRP9 (ribosomal RNA processing 9, U3 small nucleolar RNA binding protein)
- RRS1 (regulator of ribosome synthesis 1)
- RSL24D1 (ribosomal L24 domain containing 1)
- SDAD1 (SDA1 domain containing 1)
- SHQ1 (SHQ1, H/ACA ribonucleoprotein assembly factor)
- SNU13 (small nuclear ribonucleoprotein 13)
- SPPL2A (signal peptide peptidase like 2A)
- SURF6 (surfeit 6)
- TBL3 (transducin beta like 3)
- TMA16 (translation machinery associated 16 homolog)
- URB2 (URB2 ribosome biogenesis homolog)
- UTP11 (UTP11 small subunit processome component)
- UTP15 (UTP15 small subunit processome component)
- UTP18 (UTP18 small subunit processome component)
- UTP20 (UTP20 small subunit processome component)
- UTP3 (UTP3 small subunit processome component)
- UTP4 (UTP4 small subunit processome component)
- UTP6 (UTP6 small subunit processome component)
- WDR12 (WD repeat domain 12)
- WDR3 (WD repeat domain 3)
- WDR36 (WD repeat domain 36)
- WDR43 (WD repeat domain 43)
- WDR46 (WD repeat domain 46)
- WDR74 (WD repeat domain 74)
- WDR75 (WD repeat domain 75)
- XPO1 (exportin 1)
- ZNF622 (zinc finger protein 622)
- ZNF658 (zinc finger protein 658)
